Post-infectious myocarditis
Homo sapiens, Enrichr library Rare Diseases AutoRIF Gene Lists

Set type: genes associated with a disease
Resource: https://amp.pharm.mssm.edu/geneshot/

Genes (12):
CSF2, ACE, HMGB1, MARS1, SOCS3, CCL2, BAD, CD69, CD4, IL17C, PTGS2, FOXP3
